aggresome assembly
Macaca mulatta, Gene Ontology annotations

The aggregation, arrangement and bonding together of a set of components to form an aggresome; requires the microtubule cytoskeleton and dynein.

Identifier: GO:0070842
Parent terms: is a inclusion body assembly
Aspect: biological process
Evidence codes: IBA biological aspect of ancestor; IEA electronic annotation

Genes annotated directly (4):
- UBD (ubiquitin D): involved in, IEA
- PRKN (parkin RBR E3 ubiquitin protein ligase): involved in, IEA
- HDAC6 (histone deacetylase 6): involved in, IEA
- TRIM37 (tripartite motif containing 37): involved in, IBA; IEA
